Organism: Rattus norvegicus
Source: Rat Genome Database disease ontology annotations
Evidence codes: ISO sequence orthology

Genes annotated directly (32):
- Btk (Bruton tyrosine kinase): ISO from ClinVar PMID:11668622
- Ca8 (carbonic anhydrase 8): ISO from ClinVar PMID:25741868
- Cftr (CF transmembrane conductance regulator): ISO from ClinVar PMID:10077727; ISO PMID:12123489; ISO from ClinVar PMID:15905293; 16 more | susceptibility, ISO PMID:7543317
- Chit1 (chitinase 1): severity, ISO PMID:32184111
- Cpa1 (carboxypeptidase A1): ISO from ClinVar PMID:23955596
- Dkc1 (dyskerin pseudouridine synthase 1): ISO from ClinVar PMID:25741868
- Dnah1 (dynein, axonemal, heavy chain 1): ISO from ClinVar PMID:25741868
- Dnah11 (dynein, axonemal, heavy chain 11): ISO from ClinVar PMID:25741868
- Dnah5 (dynein, axonemal, heavy chain 5): ISO from ClinVar PMID:22416021
- Dnah7 (dynein, axonemal, heavy chain 7): ISO from ClinVar PMID:25741868
- Dnai1 (dynein, axonemal, intermediate chain 1): ISO from ClinVar PMID:11713099; ISO from ClinVar PMID:16858015
- Eng (endoglin): ISO from ClinVar PMID:17576681
- Foxa1 (forkhead box A1): ISO from ClinVar PMID:25741868
- Gc (vitamin D binding protein): ISO PMID:21228423
- Icam1 (intercellular adhesion molecule 1): ISO from CTD PMID:17931847
- Ikzf1 (IKAROS family zinc finger 1): ISO from ClinVar PMID:25741868
- Il1b (interleukin 1 beta): ISO PMID:10515411
- Ldlr (low density lipoprotein receptor): ISO from ClinVar PMID:20145306
- Mbl2 (mannose binding lectin 2): ISO PMID:20568383
- Mmp9 (matrix metallopeptidase 9): ISO PMID:19725099
- Psmb8 (proteasome 20S subunit beta 8): ISO from ClinVar PMID:25741868
- Rag1 (recombination activating 1): ISO from ClinVar PMID:11133745
- Rnu6atac (RNA, U6atac small nuclear): ISO from ClinVar PMID:25741868
- Rsph1 (radial spoke head component 1): ISO from ClinVar PMID:23993197
- Scnn1b (sodium channel epithelial 1 subunit beta): ISO from ClinVar PMID:10362597; ISO from ClinVar PMID:12714866
- Serpina1 (serpin family A member 1): ISO from ClinVar; ISO from CTD PMID:7785020
- Stk36 (serine/threonine kinase 36): ISO from ClinVar PMID:25741868
- Tap1 (transporter 1, ATP binding cassette subfamily B member): susceptibility, ISO PMID:17245734
- Tbce (tubulin folding cofactor E): ISO from ClinVar PMID:16199547
- Tinf2 (TERF1 interacting nuclear factor 2): ISO from ClinVar PMID:16199547
- Tnf (tumor necrosis factor): ISO from CTD PMID:17931847 | severity, ISO PMID:18221721
- Tnfrsf13b (TNF receptor superfamily member 13B): ISO from ClinVar PMID:16007086

Genes annotated directly: ISO from ClinVar (5):
Myo9a Dock8 Usp11 Brwd1 Lrba

Further genes annotated to more specific terms (22):
- Scnn1g (sodium channel epithelial 1 subunit gamma)
- Odad3 (outer dynein arm docking complex subunit 3)
- Rsph4a (radial spoke head component 4A)
- Dnaaf2 (dynein, axonemal, assembly factor 2)
- Foxj1 (forkhead box J1)
- Odad2 (outer dynein arm docking complex subunit 2)
- Dnai2 (dynein, axonemal, intermediate chain 2)
- Daw1 (dynein assembly factor with WD repeats 1)
- Slc34a1 (solute carrier family 34 member 1)
- Spag1 (sperm associated antigen 1)
- Ccdc40 (coiled-coil domain 40 molecular ruler complex subunit)
- Kcnn4 (potassium calcium-activated channel subfamily N member 4)
- Dnaaf4 (dynein axonemal assembly factor 4)
- Wfdc2 (WAP four-disulfide core domain 2)
- Dnaaf19 (dynein axonemal assembly factor 19)
- Ciroz (ciliated left-right organizer protein containing ZP-N domains)
- Dnaaf3 (dynein, axonemal, assembly factor 3)
- Ccdc39 (coiled-coil domain 39 molecular ruler complex subunit)
- Slit2 (slit guidance ligand 2)
- Ap1b1 (adaptor related protein complex 1 subunit beta 1)
- Drc1 (dynein regulatory complex subunit 1)
- Scnn1a (sodium channel epithelial 1 subunit alpha)

Disease: bronchiectasis
A bronchial disease that is a chronic inflammatory condition of one or more bronchi or bronchioles marked by dilatation and loss of elasticity of the walls resulting from damage to the airway wall leading to the formation of small sacs on the bronchial wall and impairment of cilia mobility in the lung. Inflammation of the bronchial wall increases mucus secretion which serves as a breeding ground for bacteria. Bronchiectasis is caused by repeated respiratory infections, immune deficiency disorders, hereditary disorders (cystic fibrosis or primary ciliary dyskinesia), mechanical factors (inhaled object or a lung tumor) or inhaling toxic substances.
Identifier: DOID:9563
Synonyms: bronchiectases; Polynesian bronchiectasis
Parent terms: is a bronchial disease
Child terms with annotated genes: Kartagener syndrome (23); bronchiectasis and nasal polyposis (1); bronchiectasis 1 (2); bronchiectasis 2 (2); bronchiectasis 3 (1)
